# PMC6509138-42003 2019 405 MOESM4 ESM.xlsx-Comparison TASol-exclusively Up In Sol

Organism: Homo sapiens
Source: Enrichr library Rummagene signatures
Set type: gene sets mined from supplementary tables of open-access papers
Resource: https://rummagene.com/

Labelled up (41):
- ABHD12 (abhydrolase domain containing 12, lysophospholipase)
- ACOX1 (acyl-CoA oxidase 1)
- ALAD (aminolevulinate dehydratase)
- ARL8B (ARF like GTPase 8B)
- ASAP2 (ArfGAP with SH3 domain, ankyrin repeat and PH domain 2)
- CKAP5 (cytoskeleton associated protein 5)
- CRKL (CRK like proto-oncogene, adaptor protein)
- DNAJC5 (DnaJ heat shock protein family (Hsp40) member C5)
- EFL1 (elongation factor like GTPase 1)
- EFR3B (EFR3 homolog B)
- EPHX2 (epoxide hydrolase 2)
- FXYD1 (FXYD domain containing ion transport regulator 1)
- GSTO1 (glutathione S-transferase omega 1)
- HDHD5 (haloacid dehalogenase like hydrolase domain containing 5)
- KCNMA1 (potassium calcium-activated channel subfamily M alpha 1)
- KRT1 (keratin 1)
- KRT16 (keratin 16)
- KRT5 (keratin 5)
- MVP (major vault protein)
- MYBPC2 (myosin binding protein C2)
- MYH1 (myosin heavy chain 1)
- MYH9 (myosin heavy chain 9)
- NDUFV3 (NADH:ubiquinone oxidoreductase subunit V3)
- NQO1 (NAD(P)H quinone dehydrogenase 1)
- NR1I3 (nuclear receptor subfamily 1 group I member 3)
- NRDC (nardilysin convertase)
- NUDT7 (nudix hydrolase 7)
- PRKACA (protein kinase cAMP-activated catalytic subunit alpha)
- PRRC1 (proline rich coiled-coil 1)
- RPL15 (ribosomal protein L15)
- RPL28 (ribosomal protein L28)
- RPS4X (ribosomal protein S4 X-linked)
- SCP2 (sterol carrier protein 2)
- SRSF5 (serine and arginine rich splicing factor 5)
- SSR1 (signal sequence receptor subunit 1)
- SYNGR2 (synaptogyrin 2)
- TCEAL5 (transcription elongation factor A like 5)
- TMX2 (thioredoxin related transmembrane protein 2)
- TPPP3 (tubulin polymerization promoting protein family member 3)
- TXNRD1 (thioredoxin reductase 1)
- UBR4 (ubiquitin protein ligase E3 component n-recognin 4)

Study: PMC6509138
